GO term: polynucleotide 3'-phosphatase activity
Species: Candida albicans SC5314
Database: Gene Ontology annotations
Description: Catalysis of the reaction: a 3'end (2'-deoxyribonucleotide 3'-phosphate)-DNA + H2O = a 3'-end 2'-deoxyribonucleotide-DNA + phosphate.
Identifier: GO:0046403
Parent terms: is a phosphatase activity
Aspect: molecular function
Evidence codes: IBA biological aspect of ancestor

Genes annotated directly (1):
- CAALFM_C202290CA (polynucleotide 3'-phosphatase): enables, IBA
